Organism: Mus musculus
Source: Gene Ontology annotations
Aspect: molecular function
Evidence codes: IBA biological aspect of ancestor; IEA electronic annotation; ISO sequence orthology

Genes annotated directly (1):
- Tkfc (triokinase, FMN cyclase): enables, IEA; IBA; ISO

GO term: glycerone kinase activity
Catalysis of the reaction: ATP + glycerone = ADP + glycerone phosphate + 2 H+.
Identifier: GO:0004371
Parent terms: is a kinase activity; is a phosphotransferase activity, alcohol group as acceptor
